Organism: Homo sapiens
Source: DSigDB
Evidence: text mining of abstracts

Genes named with it (2):
- CYREN (cell cycle regulator of NHEJ): PMID 21044118, 20451358, 22791656, 22948421, 21894215, 22653742
- GLUD1 (glutamate dehydrogenase 1): PMID 23299341, 24467715, 22441002, 20371665, 20371665, 21262951

Compound: Normetadrenaline
